GO0015991 atp hydrolysis coupled proton transport
Mus musculus, miEAA, miRWalk GO mature

microRNAs (15):
- mmu-let-7b-5p
- mmu-miR-124-3p
- mmu-miR-181a-5p
- mmu-miR-181b-5p
- mmu-miR-19b-3p
- mmu-miR-24-3p
- mmu-miR-26a-5p
- mmu-miR-301b-3p
- mmu-miR-324-3p
- mmu-miR-34b-5p
- mmu-miR-362-5p
- mmu-miR-425-5p
- mmu-miR-541-5p
- mmu-miR-7b-5p
- mmu-miR-9-5p
